# piezo1

Organism: Homo sapiens
Source: Harmonizome dataset GeneRIF Biological Term Annotations
Set type: biological term
Association: gene-biological term associations from literature-supported statements describing functions of genes
Measurement: association by literature curation

piezo-type mechanosensitive ion channel component 1. Piezos are large transmembrane proteins conserved among various species, all having between 24 and 36 predicted transmembrane domains. 'Piezo' comes from the Greek 'piesi,' meaning 'pressure.' The FAM38A gene encodes PIEZO1, a protein that induces mechanically activated (MA) currents in various cell types (Coste et al., 2010 [PubMed 20813920]).[supplied by OMIM, Nov 2010] (NCBI Entrez Gene Database, 9780)

Genes (3):
- KCNK4 (potassium two pore domain channel subfamily K member 4)
- PIEZO1 (piezo type mechanosensitive ion channel component 1 (Er blood group))
- TFF1 (trefoil factor 1)
